SERINC3 (Homo sapiens): relations recorded in MSigDB transcription factor motif sets

SERINC3 has its expression controlled by FOXF2; FOXO1; FOXO3; FOXO4; SOX5; SOX9; SP1.